Organism: Mus musculus
Source: miEAA, GO Annotations indirect mature

microRNAs (9):
- mmu-miR-466q
- mmu-miR-3110-3p
- mmu-miR-466f-3p
- mmu-miR-467f
- mmu-miR-669c-3p
- mmu-miR-7b-5p
- mmu-miR-34b-5p
- mmu-miR-421-5p
- mmu-miR-425-5p

microRNA set: positive regulation of catecholamine secretion (GO:0033605)
